acoustic ganglion
Mus musculus, Alliance of Genome Resources curated wild-type expression

Identifier: EMAPA:16982
Parent terms: is a cranial ganglion
Aspect: anatomical structure

Genes expressed here (153):
- Adam19: (TS19, RNA in situ) PMID:9622634
- Adcyap1: (TS19, RNA in situ) PMID:9729410
- Aif1l: (TS17, RNA in situ) PMID:15031102
- Amer3: (TS17, RNA in situ) PMID:20503382
- Amigo1: (TS17, RNA in situ) PMID:18848646
- Ankrd13a: (TS17, RNA in situ) PMID:15031102
- App: (TS17, immunohistochemistry) PMID:8207383
- Arhgef25: (TS17, RNA in situ) PMID:15031102
- Arnt: (TS19, immunohistochemistry) PMID:8589438
- Btd (biotinidase): (TS17, immunohistochemistry) PMID:16107307
- Casp3: (TS17, RNA in situ) PMID:9070890
- Celf3 (CUGBP, Elav-like family member 3): (TS17, RNA in situ) PMID:33795231
- Cyp26a1: (TS17, RNA in situ) PMID:10354487
- Daam1: (TS17, RNA in situ) PMID:15533824
- Daam2: (TS17, RNA in situ) PMID:15533824
- Dixdc1: (TS19, RNA in situ) PMID:16378754
- Dll1: (TS17, RNA in situ) PMID:33795231
- Dll3: (TS17, RNA in situ) PMID:33795231
- Drg1 (developmentally regulated GTP binding protein 1): (TS17, RNA in situ) PMID:15031102
- Dync1i2: (TS19, RNA in situ) PMID:10049579
- Ednrb: (TS17, knock-in reporter) PMID:12812796; (TS19, knock-in reporter) PMID:12812796
- Egr2: (TS17, RNA in situ) PMID:2915691; (TS19, knock-in reporter) PMID:7903221; 1 more
- Eif4h: (TS17, RNA in situ) PMID:15031102
- Epha5: (TS18, knock-in reporter) PMID:19326470; (TS17, RNA in situ) PMID:9221918
- Etv6: (TS17, RNA in situ) PMID:15031102
- Eya1: (TS17, RNA in situ) PMID:12913075
- Eya2: (TS19, RNA in situ) PMID:9006082
- Fam89a: (TS17, RNA in situ) PMID:15031102
- Fgf10: (TS19, RNA in situ) PMID:16806848; (TS19, RNA in situ) PMID:12761848; 3 more
- Fgf13: (TS17, RNA in situ) PMID:9232594
- Fgf8: (TS17, RNA in situ) PMID:33795231; (TS17, RNA in situ) PMID:12913075
- Fgf9: (TS17, RNA in situ) PMID:10474167
- Flrt1: (TS18, RNA in situ) PMID:16872596
- Foxj3: (TS19, RNA in situ) PMID:15366017
- Frs2: (TS17, RNA in situ) PMID:11335123
- Frs3: (TS17, RNA in situ) PMID:11335123
- Fscn1: (TS17, RNA in situ) PMID:15465486
- Gadd45a: (TS17, RNA in situ) PMID:21843656
- Gadd45g: (TS17, RNA in situ) PMID:21843656
- Gap43: (TS19, RNA in situ) PMID:12106019; (TS17, immunohistochemistry) PMID:12106019; 2 more
- Gata3 (GATA binding protein 3): (TS17, immunohistochemistry) PMID:31918020; (TS19, immunohistochemistry) PMID:31918020; 2 more
- Gmeb1: (TS17, RNA in situ) PMID:15031102
- Gprin1: (TS18, RNA in situ) PMID:18729205
- Grin1: (TS19, immunohistochemistry) PMID:12414093
- Hes6 (hairy and enhancer of split 6): (TS19, RNA in situ) PMID:11044617
- Hmgb3: (TS17, RNA in situ) PMID:15031102
- Hmx1: (TS17, RNA in situ) PMID:11091080
- Hoxa2: (TS19, RNA in situ) PMID:26303204
- Id2: (TS19, RNA in situ) PMID:8989524; (TS17, RNA in situ) PMID:8989524
- Id4: (TS19, RNA in situ) PMID:8989524; (TS17, RNA in situ) PMID:8989524
- Inka2 (inka box actin regulator 2): (TS17, RNA in situ) PMID:26292052
- Irx1: (TS19, RNA in situ) PMID:11520674
- Irx2: (TS19, RNA in situ) PMID:11520674
- Irx3: (TS19, RNA in situ) PMID:11520674
- Irx5: (TS19, RNA in situ) PMID:11520674
- Irx6: (TS19, RNA in situ) PMID:11335133; (TS19, RNA in situ) PMID:11520674
- Isl1: (TS19, knock-in reporter) PMID:23906961; (TS17, immunohistochemistry) PMID:31918020; 4 more
- Islr2: (TS17, RNA in situ) PMID:18848646
- Itga6 (integrin alpha 6): (TS17, immunohistochemistry) PMID:11891657
- Kcnmb2: (TS17, RNA in situ) PMID:33795231
- Kirrel3: (TS19, RNA in situ) PMID:18022324
- Krt8 (keratin 8): (TS17, immunohistochemistry) PMID:23643939
- Lats1: (TS17, RNA in situ) PMID:15031102
- Lin28a: (TS17, RNA in situ) PMID:15031102
- Lingo1: (TS17, RNA in situ) PMID:18848646; (TS18, RNA in situ) PMID:18297755
- Lrfn1: (TS17, RNA in situ) PMID:18848646
- Lrfn3: (TS17, RNA in situ) PMID:18848646
- Lrfn4: (TS17, RNA in situ) PMID:18848646
- Lrig1: (TS17, RNA in situ) PMID:18848646
- Lrig2: (TS17, knock-in reporter) PMID:24086156
- Lrrc24: (TS17, RNA in situ) PMID:18848646
- Lrrc4b: (TS17, RNA in situ) PMID:18848646
- Lrrn2: (TS17, RNA in situ) PMID:18848646
- Lrrn3: (TS17, RNA in situ) PMID:18848646
- Marcks: (TS17, RNA in situ) PMID:15031102
- Mir103-1: (TS17, RNA in situ) PMID:20558326
- Mir103-2: (TS17, RNA in situ) PMID:20558326
- Mir107: (TS17, RNA in situ) PMID:20558326
- Mir130a: (TS17, RNA in situ) PMID:20558326
- Mir130b: (TS17, RNA in situ) PMID:20558326
- Mir182: (TS19, RNA in situ) PMID:19602392
- Mir183: (TS19, RNA in situ) PMID:19602392
- Mir96: (TS19, RNA in situ) PMID:19602392
- Mki67: (TS17, immunohistochemistry) PMID:24709358
- Myo7a: (TS17, immunohistochemistry) PMID:9278160; (TS17, immunohistochemistry) PMID:11506947; 3 more
- Nedd9: (TS17, RNA in situ) PMID:25120220
- Nefm (neurofilament, medium polypeptide): (TS17, RNA in situ) PMID:33795231; (TS17, immunohistochemistry) PMID:8224839; 11 more
- Neurod1: (TS19, immunohistochemistry) PMID:31918020; (TS19, immunohistochemistry) PMID:24709358; 6 more
- Neurog1: (TS17, RNA in situ) PMID:9000438; (TS17, RNA in situ) PMID:33795231
- Nhlh1: (TS19, knock-in reporter) PMID:17004922; (TS17, knock-in reporter) PMID:17004922
- Nhlh2: (TS19, knock-in reporter) PMID:17004922; (TS17, knock-in reporter) PMID:17004922
- Nnat: (TS17, RNA in situ) PMID:7556909
- Notch1: (TS17, immunohistochemistry) PMID:17685488
- Nr2c1: (TS17, immunohistochemistry) PMID:26712358
- Nrep: (TS17, RNA in situ) PMID:15031102
- Nrg1: (TS18, RNA in situ) PMID:8302832
- Nsun2: (TS17, RNA in situ) PMID:23816522
- Nsun3: (TS17, RNA in situ) PMID:23816522
- Nsun4: (TS17, RNA in situ) PMID:23816522
- Nsun5: (TS17, RNA in situ) PMID:23816522
- Nsun6: (TS17, RNA in situ) PMID:23816522
- Nsun7: (TS17, RNA in situ) PMID:23816522
- Ntn3: (TS17, RNA in situ) PMID:10366627
- Ntrk1: (TS17, RNA in situ) PMID:18848646
- Ntrk2: (TS17, RNA in situ) PMID:18848646
- Ntrk3: (TS19, RNA in situ) PMID:8223273; (TS17, RNA in situ) PMID:18848646
- Oprm1: (TS17, RNA in situ) PMID:9502813; (TS19, RNA in situ) PMID:9502813
- P2rx3: (TS19, immunohistochemistry) PMID:12351197; (TS17, immunohistochemistry) PMID:12351197
- Panx1: (TS17, RNA in situ) PMID:26453396; (TS19, RNA in situ) PMID:26453396
- Pcgf1: (TS19, RNA in situ) PMID:11287196
- Phox2b: (TS17, immunohistochemistry) PMID:21674689
- Pigs: (TS17, RNA in situ) PMID:15031102
- Plagl2: (TS17, RNA in situ) PMID:16193498
- Plpp3: (TS18, knock-in reporter) PMID:19123136
- Pou4f1: (TS19, immunohistochemistry) PMID:24709358; (TS17, immunohistochemistry) PMID:24709358; 2 more
- Pou4f2: (TS17, immunohistochemistry) PMID:24709358; (TS19, immunohistochemistry) PMID:24709358
- Prdm16 (PR domain containing 16): (TS17, RNA in situ) PMID:19853285
- Prkar1a: (TS17, RNA in situ) PMID:15031102
- Prkx: (TS19, RNA in situ) PMID:10729225
- Rabl3: (TS17, RNA in situ) PMID:15031102
- Rbfox3: (TS19, immunohistochemistry) PMID:24709358
- Rfx4: (TS17, RNA in situ) PMID:12925582
- Ric8a: (TS17, RNA in situ) PMID:12971991; (TS17, knock-in reporter) PMID:12971991
- Rnf38: (TS17, RNA in situ) PMID:15031102
- Rps6ka3: (TS19, RNA in situ) PMID:12711546
- Rrm1: (TS17, RNA in situ) PMID:15031102
- Rxrg: (TS19, RNA in situ) PMID:9682978
- Sall1: (TS17, RNA in situ) PMID:11231076
- Sall3: (TS18, RNA in situ) PMID:8798152
- Septin5 (septin 5): (TS17, RNA in situ) PMID:10940632
- Shc4: (TS17, RNA in situ) PMID:22948967
- Shox2: (TS18, RNA in situ) PMID:9466998; (TS18, RNA in situ) PMID:11520673
- Six1: (TS17, immunohistochemistry) PMID:23643939; (TS17, RNA in situ) PMID:12913075
- Six4: (TS17, immunohistochemistry) PMID:9551859; (TS19, immunohistochemistry) PMID:9551859
- Slc17a5: (TS19, immunohistochemistry) PMID:16023578
- Slc35e1: (TS17, RNA in situ) PMID:15031102
- Smad2: (TS17, immunohistochemistry) PMID:12799085
- Smarca4: (TS18, RNA in situ) PMID:15031102
- Sox10: (TS19, RNA in situ) PMID:11113541; (TS17, RNA in situ) PMID:17473173
- Sox2: (TS17, immunohistochemistry) PMID:19427409
- Tbx2: (TS17, immunohistochemistry) PMID:33795231
- Tbx3: (TS17, immunohistochemistry) PMID:33795231
- Tfap2a: (TS19, RNA in situ) PMID:1989904
- Tlx1: (TS17, RNA in situ) PMID:7908826; (TS17, RNA in situ) PMID:7747804
- Tmeff2: (TS17, RNA in situ) PMID:33795231
- Traf4: (TS17, RNA in situ) PMID:9507120
- Tub: (TS19, RNA in situ) PMID:9700199
- Tubb3: (TS17, immunohistochemistry) PMID:9362461; (TS17, immunohistochemistry) PMID:32047912; 7 more
- Ubac1: (TS19, RNA in situ) PMID:26303204
- Ubr7: (TS17, RNA in situ) PMID:15031102
- Uhrf1: (TS17, RNA in situ) PMID:15031102
- Vegfd: (TS17, RNA in situ) PMID:9622638
- Zeb1: (TS17, knock-in reporter) PMID:16598713; (TS19, knock-in reporter) PMID:16598713
